CTD Gene-Chemical Interactions
Organism: Homo sapiens
Source: Harmonizome
Chemical-gene interactions curated from literature

Succinates: SLC22A7
HOE 140, desArg(10)-: BDKRB1
sinigrin: AKR7A3, GSTA5
  An alkenylglucosinolic acid that consists of 1-thio-beta-D-glucopyranose having a 4-[(sulfooxy)imino]but-1-en-4-yl group attached to the anomeric sulfur. (Chemical Entities of Biological Interest Ontology, CHEBI_79317)
sesamex: CYP1A1
  A benzodioxole that has formula C15H22O6. (Chemical Entities of Biological Interest Ontology, CHEBI_82266)
antalarmin: CRHR1
Biofuels: ACOX1
valilactone: FASN
KB 130015: THRA, THRB
3-chloroaniline: MPO
Organophosphonates: FAAH, MGLL
dextrallorphan: OPRD1, OPRK1, OPRM1
icaritin: CHAT, ESR1, ESR2, TUBB3
Thiorphan: AKT1, IGFBP5, MAPK1, MAPK3, MME
  A N-acyl-amino acid that has formula C12H15NO3S. (Chemical Entities of Biological Interest Ontology, CHEBI_9568)
triflusal: NFKBIA, NPPA, RELA
pyridafenthion: NR1I2
Androstenols: ESR1, NCOA1, NCOR1, NR1I3
PNU-282987: CHRNA7, GSK3B, JAK2, MAPT
3-methylcatechol: NFKBIA, NOS2, RELA, TNF
  A methylcatechol carrying a methyl substituent at position 3. It is a xenobiotic metabolite produced by some bacteria capable of degrading nitroaromatic compounds present in pesticide-contaminated soil samples. (Chemical Entities of Biological Interest Ontology, CHEBI_18404)
diphenylthiourea: EPHX1, GSTA2
Anthracyclines: EDN1, EFEMP1
  An organic compound that has a tetrahydronaphthacenedione ring structure attached by a glycosidic linkage to the amino sugar daunosamine and which exhibits antibiotic activity. (Chemical Entities of Biological Interest Ontology, CHEBI_49322)
procyanidin B3: MAPK8, RELA
  A proanthocyanidin consisting of two molecules of (+)-catechin joined by a bond between positions 4 and 8' in alpha-configuration. It can be found in red wine, in barley, in beer, in peach or in Jatropha macrantha, the Huanarpo Macho. (Chemical Entities of Biological Interest Ontology, CHEBI_75630)
tylophorine: AKT1, CCNB1, CCND1, CHUK, PTGS2, RELA
  An organic heteropentacyclic compound that has formula C24H27NO4. (Chemical Entities of Biological Interest Ontology, CHEBI_9786)
quercitrin: CYP1A1, CYP1B1
  A quercetin O-glycoside that is quercetin substituted by a alpha-L-rhamnosyl moiety at position 3 via a glycosidic linkage. (Chemical Entities of Biological Interest Ontology, CHEBI_17558)
SC 41930: LTB4R, MPO
BGC945: FOLR1, SLC19A1, TYMS
HMR 1556: KCNE1, KCNQ1
  A 1-benzopyran that has formula C15H20N2O4S. (Chemical Entities of Biological Interest Ontology, CHEBI_34781)
4,4'-dimethylbiphenyl: CYP2A6, CYP2E1
JBP 485: ABCC2, SLC15A1, SLC22A6, SLC22A8
PD 81723: ADORA1, ADORA3
LE 540: IL4, PIK3CB, SLC1A1
